# PMC3766266-1476-4598-12-70-S2.xlsx-DePreterMcArdleWilzén 23 Up-GeneID

Organism: Homo sapiens
Source: Enrichr library Rummagene signatures
Set type: gene sets mined from supplementary tables of open-access papers
Resource: https://rummagene.com/

Labelled up (94):
PMAIP1, PSRC1, ADGRA3, HOXD4, TENM4, DDX10, MYCN, CAMKV, FJX1, NCAPD3, SMAD3, MRPS2, GRPEL1, BAMBI, MPST, TNFRSF10B, CLNS1A, FBP1, NOP14, LAS1L, SLIT3, NRIP1, RABEPK, TAF1D, PRSS12,
ALG9, TNFRSF10C, CAD, THG1L, ALK, PCCB, ZNF692, ASCL1, PHGDH, TMEM97, ABCC4, POPDC3, SLC39A4, NMU, CBS, TMEM100, IFRD2, FABP6, LMO3, SLC7A5, ZNF536, TNFRSF10D, RET, HK2, TTLL12,
GAL, PPEF1, GCHFR, CNIH4, CCNB1, PFAS, MRPS30, TNFRSF21, KDM5D, GEMIN4, RAI14, HSPD1, TWIST1, NETO2, FEZ1, FZD7, SLC1A5, HOXD9, DUSP4, SLIT1, DDX1, ODC1, TNFRSF10A, VARS1, SLC19A1,
GMPS, EIF1AX, TRAP1, CUX2, FZD2, PUM3, QPRT, ETV1, CCNB1IP1, SLC75A1, AHCY, NHLH2, OGDHL, EIF1AY, PAICS, FAM13A, ASS1, TKT, POLR3D

Study: PMC3766266
